Organism: Mus musculus
Source: MSigDB 2026.2.Mm, Mammalian Phenotype Ontology

Members (119):
Rps6ka3, Shank3, Slc12a5, Lrrk2, Calhm2, Cpne6, Ythdf1, Zfp804a, Atp9a, Upf3b, C3, Mmp9, Vrk3, Nedd9, Tafa5, Srcin1, Kif4, Bace1, Vcp, Smc3, Cpeb3, Adap1, Elfn1, Rem2, Dlg4,
Bbs4, Chmp2b, Slc39a8, Rock2, Grin2b, Cpeb4, Rnf112, Foxo6, Rab39b, Lrrtm3, Caln1, Supt16, Zdhhc8, Nptn, Klhl17, Jade2, Gpr88, Mvp, Nexmif, Scn1a, Thoc2, Grn, Lrfn2, Susd4, Bbs5,
Eif4h, Dnajc30, Nrp2, Myt1l, Cyfip2, Dlgap2, Dnm1l, Tsc2, Ehmt1, Bbs1, Tspan7, Clstn1, Filip1, Kif3b, Gprasp2, Srgap2, Pak2, Capza2, Srgap3, Frmd5, Rps6ka5, Syngap1, Setd1a, Lzts1, Dact1,
Git1, Inka2, Cul3, Dipk1c, Nsmf, Kif21b, Hivep2, Ppara, Adnp, Pcdh9, Rbfox3, Ube3b, Fgf13, Ank3, Elp2, Ip6k3, Ccdc88a, Phf21b, Kctd13, Tanc1, Ftsj1, Vrk2, Arhgap44, Tmem59, Arhgef6,
Gpr158, Otud7a, Kansl1, Mir501, Csmd3, Tmem108, Bdnf, Rab10, Prss12, Kdm5c, Dbn1, Arf4, Trap1, Cpt1c, Fmr1, Pogz, Lrrtm1, Shank2, Sctr

Gene list: MP_ABNORMAL_DENDRITIC_SPINE_MORPHOLOGY
any structural anomaly of the small membranous protrusion from the dendrite of a neuron that is involved in synaptic transmission; it typically receives input from a single synapse of an axon
Exact source: MP:0009936
